# BICR6_UPPER_AERODIGESTIVE_TRACT

Organism: Homo sapiens
Source: Harmonizome dataset CCLE Cell Line Proteomics
Set type: cell line
Association: gene-cell line associations by differential expression of genes across cell lines
Measurement: protein expression by mass spectrometry

Hypopharynx Squamous Cell Carcinoma cell line (Cancer Cell Line Encyclopedia)

Genes (335):
SPINDOC, WDR83, AP1AR, CEP162, SGTB, TPST1, WASF1, TMEM258, HS1BP3, CYP1B1, TBP, EVC2, FAM241B, AARSD1, CREB3L2, METTL3, TTC5, GRAMD2B, CAMKK1, RRM2B, COPS8, HECTD4, GJA1, MLLT10, F8A1,
PAFAH1B3, WDR24, SLC11A2, SLC49A4, COX4I1, PPP1R14B, SHB, RPA2, DDX50, TTC12, EEF1AKMT1, PTAR1, PTRHD1, HPCAL1, SMPD2, AGPAT1, ZFAND6, CTSL, CHSY1, SH2D4A, UGP2, MAPT, SLC31A1, ISG20, LRRFIP1,
ORC6, NDUFS1, UBE2K, SGTA, STXBP6, GLIPR2, EXOG, ZMPSTE24, KIF5B, PPP4R3A, DIP2C, PNPLA2, C1orf198, CHCHD4, UTP20, SLC2A8, GOLPH3L, IQSEC1, HIF1AN, BABAM1, DNAJA2, USP3, CYC1, TXNDC9, MACROH2A1,
EDEM2, DGKZ, RRAS, ECH1, TCP1, ZCCHC24, SNRPF, CBFB, PSMD6, SHROOM2, HLA-C, RDX, BSG, KDM2A, TMEM41B, N4BP2L2, CASP5, LMTK2, PTPN3, LEF1, EGLN1, TPMT, ZHX2, LRRC59, ANTXR1,
SMARCD2, SETD2, MAF1, HMBS, TRIM28, ARHGEF40, SPAG7, DEFA6, LTN1, PANX1, ILK, APAF1, RIGI, NEK7, DDX18, PORCN, ZC3H6, UBAP2L, MED22, IMPA1, DYNLL2, JADE3, FAM204A, QSOX2, ANTXR2,
YEATS4, SVIL, KLF3, RABIF, COL18A1, ALDH7A1, SOD1, GALNT6, GON7, FKBP7, MB, IL27RA, F3, CIC, PUSL1, TFG, SDHAF4, PSG3, TNPO3, BCAS1, RASEF, WDR89, CENPK, PARD3B, SLC9D1,
KRT85, FCHSD1, SLC25A12, CEP170, MAP2K3, EPG5, CHAMP1, DEGS1, ASNSD1, ADRM1, ROMO1, NANP, NAP1L1, FAM171A2, MEGF8, NUDT16, SFXN1, SRPRB, USP28, CZIB, TUBGCP3, XYLT2, LGALS1, TTYH3, NEK6,
RTEL1, PHAF1, FNBP1, VAMP4, UBXN7, MTHFD1, RNF10, GRPEL1, SP4, PMS2, LRRC41, USF2, ABHD17B, CHD9, COX5B, EEF2K, SFN, TANGO6, HSPA4L, BLOC1S3, FLOT2, F2R, RRP1, EPHX1, DGKH,
NOTCH1, CAPRIN1, TCF3, GABARAPL1, DOCK4, ZBTB11, REL, HDAC9, PFDN5, PIAS2, IDE, AK2, EPHA6, DDX3Y, LAMA1, CAPZB, PLRG1, TRAPPC8, SETD1A, NUFIP1, TANGO2, EWSR1, AKAP9, RAD51C, MYCBP2,
ZSCAN26, LONP2, NUP214, APOBEC3A, SAMM50, TARS1, UBXN1, AVEN, GFRA1, VLDLR, SASS6, ZFP36L2, RNF146, ADK, NECAP2, NOMO2, VSNL1, MTSS1, KDM6A, ARRDC1, FOXRED2, SNRPD1, TMX4, RNF138, TM9SF3,
PITHD1, CDC50B, PPIL4, MIA2, PATL1, SIRAL1, RHBDF1, MTBP, NECAP1, RASAL1, CRBN, GCC1, C6orf89, SRPK1, CLN8, KLC4, CRYBG1, URB1, MGP, FMNL1, RBMXL1, ARID4B, PPP1R3D, TUBB2A, LAD1,
PSMC3IP, PLPP3, CDC25C, NEBL, MVD, OARD1, FAM76B, YWHAG, TRIM72, ATXN7L3, HBE1, C1QBP, NUDCD3, MOB2, NUP42, SDCBP2, ADGRE5, SEPHS1, SLC7A11, RCE1, MTCL1, AP1S2, NCK1, FAU, PLA2G12A,
SPRED2, ATPAF2, SRSF1, PHF20L1, ILF2, TMCO6, EIF2D, RAI14, ACSL6, RBMX, ARHGAP45, GLE1, SAMD4B, ABCA2, SURF2, UBE2D2, ANKRD39, RPRD2, ABRACL, TMEM115, ESYT1, PAXIP1, LRP1, KLHL22, HSP90B1,
NUDT3, CRK, DPP8, E2F6, MACF1, GPRIN1, MX2, TRIM21, ATG12, MRE11

Link: https://depmap.org/portal/cell_line/BICR6_UPPER_AERODIGESTIVE_TRACT
